Organism: Dictyostelium discoideum
Source: Gene Ontology annotations
Aspect: biological process
Evidence codes: IBA biological aspect of ancestor; IEA electronic annotation; ISS sequence or structural similarity

Genes annotated directly (6):
- DDB_G0281789 (hypothetical protein): involved in, IBA
- DDB_G0286603 (glucosamine-fructose-6-phosphate aminotransferase): involved in, IBA
- DDB_G0288981 (hypothetical protein): involved in, IEA
- gna1 (glucosamine 6-phosphate N-acetyltransferase): acts upstream of or within, ISS | involved in, IEA
- gnpda1 (glucosamine-6-phosphate deaminase): involved in, IEA
- uap1 (UDP-N-acetylgalactosamine pyrophosphorylase): involved in, IBA; IEA

GO term: UDP-N-acetylglucosamine biosynthetic process
The chemical reactions and pathways resulting in the formation of UDP-N-acetylglucosamine, a substance composed of N-acetylglucosamine, a common structural unit of oligosaccharides, in glycosidic linkage with uridine diphosphate.
Identifier: GO:0006048
Synonyms: UDP-GlcNAc biosynthesis; UDP-GlcNAc biosynthetic process; UDP-N-acetylglucosamine anabolism; UDP-N-acetylglucosamine biosynthesis; UDP-N-acetylglucosamine formation; UDP-N-acetylglucosamine synthesis
Parent terms: is a UDP-N-acetylglucosamine metabolic process; is a nucleotide-sugar biosynthetic process; is a amino sugar biosynthetic process
